# Vascular cells, Skin

Organism: Mus musculus
Source: singleCellBase
Tissue: Skin

Markers, PMID 32109378 (4):
Fabp4, Rgcc, Aqp1, Pecam1

Markers, PMID 32109378 (4):
Acta2 Myl9 Sparcl1 Tpm2

Markers, PMID 32109378 (4):
- Prox1 (prospero homeobox 1)
- Lyve1 (lymphatic vessel endothelial hyaluronan receptor 1)
- Fgl2 (fibrinogen-like protein 2)
- Fxyd6 (FXYD domain-containing ion transport regulator 6)

Subtypes: EC; VSM; LV
Papers: The Molecular Anatomy of Mouse Skin during Hair Growth and Rest
